Organism: Homo sapiens
Source: Enrichr library Reactome 2022
Set type: genes taking part in a curated pathway
Resource: https://reactome.org/download-data

Genes (12):
- AADAT (aminoadipate aminotransferase)
- AASS (aminoadipate-semialdehyde synthase)
- ALDH7A1 (aldehyde dehydrogenase 7 family member A1)
- CRYM (crystallin mu)
- DLST (dihydrolipoamide S-succinyltransferase)
- GCDH (glutaryl-CoA dehydrogenase)
- HYKK (hydroxylysine kinase)
- LDHD (lactate dehydrogenase D)
- OGDH (oxoglutarate dehydrogenase)
- PHYKPL (5-phosphohydroxy-L-lysine phospho-lyase)
- PIPOX (pipecolic acid and sarcosine oxidase)
- SLC25A21 (solute carrier family 25 member 21)

Gene list: Lysine Catabolism R-HSA-71064
